Pathway: Adefovir Dipivoxil Metabolism Pathway
Species: Rattus norvegicus
Database: PathWhiz, Enrichment Map gene sets
Identifier: PW000605
Note: members projected from human orthologs

Genes (3):
Nme2, Nme1, Ak2
